Compound: MUSCARINIC TOXIN 3
Species: Homo sapiens
Database: DGIdb

Targets (6):
- CHRM2 (cholinergic receptor muscarinic 2): inhibitor; GuideToPharmacology
- ADRA2A (adrenoceptor alpha 2A): inhibitor; GuideToPharmacology
- CHRM4 (cholinergic receptor muscarinic 4): inhibitor, modulator; GuideToPharmacology
- CHRM1 (cholinergic receptor muscarinic 1): inhibitor; GuideToPharmacology
- CHRM3 (cholinergic receptor muscarinic 3): inhibitor; GuideToPharmacology
- CHRM5 (cholinergic receptor muscarinic 5): inhibitor; GuideToPharmacology
